CRHR1
Homo sapiens, miEAA, NPInter precursor

microRNAs (2):
- hsa-mir-196a-2
- hsa-mir-6838
